YIPF5 (Homo sapiens): relations recorded in curated interaction databases

YIPF5 interacts with ACKR2 (BioGRID) [PMID 33961781]; ADRB2 (IntAct/BioGRID) [PMID 28298427]; ARID5B (IntAct/BioGRID) [PMID 26496610]; ATP1A1 (IntAct/BioGRID) [PMID 26496610]; ATP2C1 (BioGRID) [PMID 35271311]; ATP5F1A (IntAct/BioGRID) [PMID 26496610]; ATP5F1B (IntAct/BioGRID) [PMID 26496610]; ATP5PF (BioGRID) [PMID 33961781]; ATP5PO (IntAct/BioGRID) [PMID 26496610]; BCAP31 (BioGRID) [PMID 35271311]; CAV1 (IntAct/BioGRID) [PMID 26496610]; CAVIN1 (IntAct/BioGRID) [PMID 26496610]; CAVIN3 (IntAct/BioGRID) [PMID 26496610]; CCNF (BioGRID) [PMID 36114006]; CD63 (BioGRID) [PMID 33961781]; CEPT1 (IntAct/BioGRID) [PMID 26496610]; CFTR (IntAct) [PMID 26618866]; CLEC16A (BioGRID) [PMID 36538041]; CLPP (BioGRID) [PMID 32628020]; COX5B (IntAct/BioGRID) [PMID 26496610]; COX6B1 (IntAct/BioGRID) [PMID 26496610]; CTBP2 (BioGRID) [PMID 30585266]; CYB5R3 (BioGRID) [PMID 35271311]; EGLN3 (BioGRID) [PMID 26972000]; EI24 (BioGRID) [PMID 35271311].
YIPF5 interacts with ELOVL5 (IntAct/BioGRID) [PMID 26496610]; ERN1 (IntAct) [PMID 25742138]; ERP44 (BioGRID) [PMID 35271311]; ESR2 (BioGRID) [PMID 29509190]; ESYT1 (BioGRID) [PMID 35271311]; FAF2 (BioGRID) [PMID 26389662]; FAM20C (BioGRID) [PMID 32149426]; FFAR1 (BioGRID) [PMID 33961781]; FHIP1B (IntAct) [PMID 34882091]; GOLT1B (IntAct/BioGRID) [PMID 26496610]; GP5 (BioGRID) [PMID 33961781]; GPR182 (BioGRID) [PMID 33961781]; GPR35 (BioGRID) [PMID 33961781]; H4C1 (BioGRID) [PMID 30804502]; H4C11 (BioGRID) [PMID 30804502]; H4C12 (BioGRID) [PMID 30804502]; H4C13 (BioGRID) [PMID 30804502]; H4C14 (BioGRID) [PMID 30804502]; H4C15 (BioGRID) [PMID 30804502]; H4C16 (BioGRID) [PMID 30804502]; H4C2 (BioGRID) [PMID 30804502]; H4C3 (BioGRID) [PMID 30804502]; H4C4 (BioGRID) [PMID 30804502]; H4C5 (BioGRID) [PMID 30804502]; H4C6 (BioGRID) [PMID 30804502].
YIPF5 interacts with H4C8 (BioGRID) [PMID 30804502]; H4C9 (BioGRID) [PMID 30804502]; HNF4A (BIND) [PMID 14988562]; HS2ST1 (BioGRID) [PMID 35271311]; HSCB (IntAct/BioGRID) [PMID 28380382]; HSD17B12 (BioGRID) [PMID 35271311]; IER3IP1 (BioGRID) [PMID 35271311]; LGALS9 (BioGRID) [PMID 31995728]; LMAN2 (BioGRID) [PMID 35271311]; LMAN2L (BioGRID) [PMID 35271311]; MACO1 (IntAct/BioGRID) [PMID 26496610]; MBOAT1 (IntAct/BioGRID) [PMID 26496610]; MBOAT7 (IntAct/BioGRID) [PMID 26496610]; MCFD2 (BioGRID) [PMID 35271311]; MFSD11 (BioGRID) [PMID 33961781]; MGARP (BioGRID) [PMID 33961781]; MPHOSPH8 (IntAct/BioGRID) [PMID 26496610]; MSN (BioGRID) [PMID 35271311]; NABP2 (IntAct/BioGRID) [PMID 26496610]; NAPA (BioGRID) [PMID 35271311]; NDC1 (BioGRID) [PMID 35271311]; NSF (BioGRID) [PMID 35271311]; NUCB2 (BioGRID) [PMID 35271311]; P2RY2 (BioGRID) [PMID 33961781]; P2RY6 (IntAct/BioGRID) [PMID 30833792].
YIPF5 interacts with P2RY8 (BioGRID) [PMID 33961781]; PANX1 (BioGRID) [PMID 34079125]; PHB1 (IntAct/BioGRID) [PMID 26496610]; PHB2 (IntAct/BioGRID) [PMID 26496610]; PIGS (IntAct/BioGRID) [PMID 26496610]; PLEKHA4 (BioGRID) [PMID 31091453]; PRAF2 (BioGRID) [PMID 35271311]; PSMD14 (IntAct/BioGRID) [PMID 26496610]; PTAR1 (IntAct/BioGRID) [PMID 26496610]; RAB18 (BioGRID) [PMID 35271311]; RAB1A (BioGRID) [PMID 35271311]; RAB1B (BioGRID) [PMID 35271311]; RAB2A (BioGRID) [PMID 35271311]; RAB2B (BioGRID) [PMID 35271311]; RAB3GAP1 (BioGRID) [PMID 35271311]; RAB3GAP2 (BioGRID) [PMID 35271311]; RAB5C (IntAct/BioGRID) [PMID 26496610]; RAB7A (IntAct/BioGRID) [PMID 26496610]; RABAC1 (BioGRID) [PMID 35271311]; RABL3 (IntAct/BioGRID) [PMID 26496610]; RAC1 (BioGRID) [PMID 31871319]; RAC2 (BioGRID) [PMID 31871319]; RAC3 (BioGRID) [PMID 31871319]; RCN1 (BioGRID) [PMID 35271311]; REEP5 (BioGRID) [PMID 33961781].
YIPF5 interacts with RER1 (BioGRID) [PMID 35271311]; RETREG3 (BioGRID) [PMID 33961781]; RHOG (BioGRID) [PMID 31871319]; RPN2 (BioGRID) [PMID 36168628]; RTN3 (BioGRID) [PMID 33961781]; S1PR4 (BioGRID) [PMID 33961781]; SAR1A (BioGRID) [PMID 35271311]; SCFD1 (BioGRID) [PMID 35271311]; SEC22A (BioGRID) [PMID 35271311]; SEC23A (BioGRID) [PMID 35271311]; SEC24B (BioGRID) [PMID 35271311]; SEC62 (BioGRID) [PMID 34079125]; SFT2D3 (BioGRID) [PMID 35271311]; SLC1A1 (BioGRID) [PMID 33961781]; SLC1A5 (IntAct/BioGRID) [PMID 26496610]; SLC2A1 (BioGRID) [PMID 33961781]; SLC30A7 (BioGRID) [PMID 35271311]; SLC38A5 (IntAct/BioGRID) [PMID 26496610]; SLC6A5 (BioGRID) [PMID 33961781]; SPPL2B (BioGRID) [PMID 33961781]; SPRTN (BioGRID) [PMID 33567341]; SSR3 (IntAct/BioGRID) [PMID 26496610]; STING1 (IntAct/BioGRID) [PMID 21903422]; STX3 (IntAct/BioGRID) [PMID 26496610]; TAF9 (IntAct/BioGRID) [PMID 26496610].
YIPF5 interacts with TMCO1 (IntAct/BioGRID) [PMID 26496610]; TMED2 (BioGRID) [PMID 35271311]; TMED4 (BioGRID) [PMID 35271311]; TMED5 (BioGRID) [PMID 35271311]; TMED7 (BioGRID) [PMID 35271311]; TMEM115 (BioGRID) [PMID 35271311]; TMEM161A (IntAct/BioGRID) [PMID 26496610]; TMEM63B (IntAct/BioGRID) [PMID 26496610]; TMEM72 (BioGRID) [PMID 33961781]; TP53 (BioGRID) [PMID 32807901]; TSPAN15 (BioGRID) [PMID 33961781]; TUBA1C (IntAct/BioGRID) [PMID 26496610]; UBC (BioGRID) [PMID 28190767]; UNC93B1 (IntAct/BioGRID) [PMID 21903422, 30833792]; VAPA (IntAct/BioGRID) [PMID 26496610, 35271311]; VAPB (IntAct) [PMID 23736259]; VIPR1 (BioGRID) [PMID 33961781]; YIF1A (IntAct/BioGRID/HPRD) [PMID 15990086, 23736259, 26496610, 32296183, 35271311]; YIF1B (IntAct/BioGRID) [PMID 26496610, 35271311]; ZRANB1 (BioGRID) [PMID 35944360].